Organism: Homo sapiens
Source: Enrichr library Orphanet Augmented 2021
Set type: genes associated with a disease
Resource: http://www.orphadata.org/

Genes (102):
- NPRL3 (NPR3 like, GATOR1 complex subunit)
- ELANE (elastase, neutrophil expressed)
- PYCR2 (pyrroline-5-carboxylate reductase 2)
- RNASE3 (ribonuclease A family member 3)
- TANGO2 (transport and golgi organization 2 homolog)
- HBM (hemoglobin subunit mu)
- SMIM1 (small integral membrane protein 1 (Vel blood group))
- MS4A3 (membrane spanning 4-domains A3)
- MPO (myeloperoxidase)
- MPP1 (MAGUK p55 scaffold protein 1)
- SPTA1 (spectrin alpha, erythrocytic 1)
- MYL4 (myosin light chain 4)
- FAM30C (family with sequence similarity 30 member C)
- HEMGN (hemogen)
- SLC25A37 (solute carrier family 25 member 37)
- CA1 (carbonic anhydrase 1)
- GP9 (glycoprotein IX platelet)
- PF4 (platelet factor 4)
- KEL (Kell metallo-endopeptidase (Kell blood group))
- HBA2 (hemoglobin subunit alpha 2)
- GRK6 (G protein-coupled receptor kinase 6)
- CR1L (complement C3b/C4b receptor 1 like)
- HTRA2 (HtrA serine peptidase 2)
- GFI1B (growth factor independent 1B transcriptional repressor)
- EPOR (erythropoietin receptor)
- ITGA2B (integrin subunit alpha 2b)
- RHAG (Rh associated glycoprotein)
- IFIT1B (interferon induced protein with tetratricopeptide repeats 1B)
- SLC39A3 (solute carrier family 39 member 3)
- POLR3GL (RNA polymerase III subunit GL)
- HBZ (hemoglobin subunit zeta)
- DEFA4 (defensin alpha 4)
- KLF1 (KLF transcription factor 1)
- PRSS57 (serine protease 57)
- SLFN14 (schlafen family member 14)
- FKBP8 (FKBP prolyl isomerase 8)
- HBD (hemoglobin subunit delta)
- HBBP1 (hemoglobin subunit beta pseudogene 1)
- TAL1 (TAL bHLH transcription factor 1, erythroid differentiation factor)
- GMPR (guanosine monophosphate reductase)
- HBA1 (hemoglobin subunit alpha 1)
- FAM78A (family with sequence similarity 78 member A)
- AHSP (alpha hemoglobin stabilizing protein)
- AQP10 (aquaporin 10)
- OAZ1 (ornithine decarboxylase antizyme 1)
- BABAM1 (BRISC and BRCA1 A complex member 1)
- SLC4A1 (solute carrier family 4 member 1 (Diego blood group))
- RILP (Rab interacting lysosomal protein)
- MFSD2B (MFSD2 lysolipid transporter B, sphingolipid)
- HMBS (hydroxymethylbilane synthase)
- BLVRB (biliverdin reductase B)
- UBA52 (ubiquitin A-52 residue ribosomal protein fusion product 1)
- TALDO1 (transaldolase 1)
- AC104389
- BTNL10P (butyrophilin like 10, pseudogene)
- TRIM10 (tripartite motif containing 10)
- ALAS2 (5'-aminolevulinate synthase 2)
- GYPA (glycophorin A (MNS blood group))
- DEFA3 (defensin alpha 3)
- UBAC1 (UBA domain containing 1)
- NT5M (5',3'-nucleotidase, mitochondrial)
- RHCE (Rh blood group CcEe antigens)
- CMTM5 (CKLF like MARVEL transmembrane domain containing 5)
- YIF1B (Yip1 interacting factor homolog B, membrane trafficking protein)
- TUBB1 (tubulin beta 1 class VI)
- EPB42 (erythrocyte membrane protein band 4.2)
- CCND3 (cyclin D3)
- FECH (ferrochelatase)
- GTF3A (general transcription factor IIIA)
- FAM117A (family with sequence similarity 117 member A)
- STRADB (STE20 related adaptor beta)
- MARCHF2 (membrane associated ring-CH-type finger 2)
- RBM38 (RNA binding motif protein 38)
- TRIM58 (tripartite motif containing 58)
- GATA1 (GATA binding protein 1)
- UROS (uroporphyrinogen III synthase)
- UROD (uroporphyrinogen decarboxylase)
- LYL1 (LYL1 basic helix-loop-helix family member)
- DDX11L10 (DEAD/H-box helicase 11 like 10 (pseudogene))
- CLC (Charcot-Leyden crystal galectin)
- LAMTOR1 (late endosomal/lysosomal adaptor, MAPK and MTOR activator 1)
- LGALS12 (galectin 12)
- C9orf78 (chromosome 9 open reading frame 78)
- HBQ1 (hemoglobin subunit theta 1)
- TSPAN32 (tetraspanin 32)
- C3orf86P (chromosome 3 open reading frame 86, pseudogene)
- SLC25A39 (solute carrier family 25 member 39)
- GRAP2 (GRB2 related adaptor protein 2)
- ICAM3 (intercellular adhesion molecule 3)
- USP20 (ubiquitin specific peptidase 20)
- LY6G6F (lymphocyte antigen 6 family member G6F)
- ANK1 (ankyrin 1)
- TESC (tescalcin)
- HBG2 (hemoglobin subunit gamma 2)
- R3HDM4 (R3H domain containing 4)
- C11orf21 (chromosome 11 open reading frame 21)
- HBG1 (hemoglobin subunit gamma 1)
- GYPB (glycophorin B (MNS blood group))
- FBXO7 (F-box protein 7)
- NFE2 (nuclear factor, erythroid 2)
- OR2W3 (olfactory receptor family 2 subfamily W member 3)
- RFESD (Rieske Fe-S domain containing)

Gene list: Congenital erythropoietic porphyria ORPHA:79277
